Chagas disease
Mus musculus, Rat Genome Database disease ontology annotations

A trypanosomiasis that is a tropical parasitic disease caused by the flagellate protozoan Trypanosoma cruzi, which is transmitted to humans and other mammals by an insect vector, the blood-sucking assassin bugs of the subfamily Triatominae (family Reduviidae), most commonly species belonging to the Triatoma, Rhodnius, and Panstrongylus genera. The symptoms include fever, fatigue, body aches, headache, rash, loss of appetite, diarrhea, vomiting, swelling of the eyelids and myocarditis.

Identifier: DOID:12140
Synonyms: American trypanosomiasis; Chagas' disease with digestive system involvement; Chagas' disease with nervous system involvement; Chagas' disease with other organ involvement; South American trypanosomiasis
Parent terms: is a trypanosomiasis
Child terms with annotated genes: Chagas Cardiomyopathy (8)
Evidence codes: IEP expression pattern; IMP mutant phenotype; ISO sequence orthology

Genes annotated directly (13):
- Ccl2 (C-C motif chemokine ligand 2): ISO PMID:16844401
- Ccl3 (C-C motif chemokine ligand 3): ISO PMID:16844401
- Ccl5 (C-C motif chemokine ligand 5): ISO PMID:20452453
- Chrm2 (cholinergic receptor, muscarinic 2, cardiac): ISO PMID:9148906
- F2 (coagulation factor II): ISO PMID:20699256; ISO PMID:21866301
- H2-Eb1 (histocompatibility 2, class II antigen E beta): susceptibility, ISO PMID:19811437
- Hspa4 (heat shock protein family A (Hsp70) member 4): ISO PMID:21801456
- Ifng (interferon gamma): ISO PMID:10684988
- Il23a (interleukin 23, alpha subunit p19): susceptibility, IMP PMID:23182712
- Prg2 (proteoglycan 2, bone marrow): ISO PMID:29545200
- Ptgs2 (prostaglandin-endoperoxide synthase 2): IEP PMID:26305786
- Soat1 (sterol O-acyltransferase 1): ameliorates, ISO PMID:31236660
- Vim (vimentin): ISO PMID:22199233 | severity, ISO PMID:22199233

Further genes annotated to more specific terms (6):
- Cxcl15 (C-X-C motif chemokine ligand 15)
- Il10 (interleukin 10)
- Mbl2 (mannose-binding lectin (protein C) 2)
- Nos2 (nitric oxide synthase 2, inducible)
- Pcna (proliferating cell nuclear antigen)
- Pik3cg (phosphatidylinositol-4,5-bisphosphate 3-kinase catalytic subunit gamma)
